tyrosine transport
Aspergillus nidulans FGSC A4, Gene Ontology annotations

The directed movement of tyrosine, 2-amino-3-(4-hydroxyphenyl)propanoic acid, into, out of or within a cell, or between cells, by means of some agent such as a transporter or pore.

Identifier: GO:0015828
Parent terms: is a aromatic amino acid transport; is a L-amino acid transport
Child terms with annotated genes: L-tyrosine transmembrane import into vacuole (1)
Aspect: biological process
Evidence codes: IEA electronic annotation

Genes annotated directly (2):
- ANIA_04477 (putative amino acid transporter): involved in, IEA
- ANIA_07777 (putative amino acid transporter): involved in, IEA

Further genes annotated to more specific terms (1):
ANIA_10338
